GO term: vesicle membrane
Species: Saccharomyces cerevisiae S288C
Database: Gene Ontology annotations
Description: The lipid bilayer surrounding any membrane-bounded vesicle in the cell.
Identifier: GO:0012506
Parent terms: is a organelle membrane; part of vesicle
Child terms with annotated genes: cytoplasmic vesicle membrane (176)
Aspect: cellular component
Evidence codes: IBA biological aspect of ancestor

Genes annotated directly (1):
- UBX4 (Ubx4p): is active in, IBA

Further genes annotated to more specific terms (176):
AGE1, AKR1, ANY1, APL1, APL2, APL3, APL4, APL5, APL6, APM1, APM2, APM3, APM4, APS1, APS2, APS3, ARN1, ARN2, AST1, ATG15, ATG18, ATG20, ATG23, ATG27, ATG8,
ATG9, BOS1, BRO1, CAN1, CCC2, CCZ1, CDC50, CHC1, CHM7, CHS3, CLC1, COP1, CTR3, DID2, DID4, DNF1, DNF3, DOA1, DOA4, DOP1, DRS2, EAR1, EMP70, ENB1, END3,
ENT1, ENT2, ENT3, ENT4, ENT5, ERS1, ERV41, EXP1, FAB1, GEF1, GLD1, GLO3, GPA1, GTR1, GTR2, HFD1, HSE1, HSV2, HVG1, KTD1, LCB4, LST8, LTV1, MEH1, MIL1,
MON1, MON2, MRL1, MST27, MST28, MVB12, MVP1, NEL1, NEO1, NHX1, PAN1, PDR17, PEP12, PEP3, PEP5, PEP7, PIB1, PSD2, PSG1, PTM1, RAV2, RET2, RET3, RGD3, RHO1,
ROY1, RSP5, SAR1, SEC13, SEC16, SEC20, SEC21, SEC22, SEC23, SEC24, SEC26, SEC27, SEC28, SEC31, SEC4, SEC7, SFB2, SFB3, SIT1, SLA1, SLM4, SNA3, SNC1, SNC2, SNF7,
SNF8, SNX3, SNX4, SNX41, SRN2, SSH4, STP22, STV1, SYN8, TLG1, TLG2, TOR1, UFE1, USE1, USO1, VAC14, VID24, VMA21, VPS13, VPS15, VPS16, VPS20, VPS21, VPS24, VPS25,
VPS27, VPS28, VPS3, VPS30, VPS33, VPS34, VPS36, VPS38, VPS4, VPS5, VPS501, VPS51, VPS52, VPS53, VPS54, VPS55, VPS60, VPS68, VPS8, VRG4, VTA1, VTH1, VTI1, YKT6, YMD8,
YPT35
